regulation of nervous system development (GO:0051960)
Danio rerio, FishEnrichr library GO Biological Process 2018

Set type: genes annotated to a Gene Ontology biological process

Genes (40):
- ascl1a (achaete-scute family bHLH transcription factor 1a)
- ascl1b (achaete-scute family bHLH transcription factor 1b)
- bhlhe40 (basic helix-loop-helix family, member e40)
- bhlhe41 (basic helix-loop-helix family, member e41)
- btbd6a (BTB domain containing 6a)
- cxcr5 (chemokine (C-X-C motif) receptor 5)
- dicer1 (dicer 1, ribonuclease III)
- dmbx1a (diencephalon/mesencephalon homeobox 1a)
- dmbx1b (diencephalon/mesencephalon homeobox 1b)
- elavl3 (ELAV like RNA binding protein 3)
- fbxw7 (F-box and WD repeat domain containing 7)
- foxo3a (forkhead box O3A)
- gli1 (GLI family zinc finger 1)
- gli2a (GLI family zinc finger 2a)
- gli3 (GLI family zinc finger 3)
- helt (helt bHLH transcription factor)
- her1 (hairy-related 1)
- her11 (hairy-related 11)
- her12 (hairy-related 12)
- her13 (hairy-related 13)
- her15
- her2 (hairy-related 2)
- her4.1 (hairy-related 4, tandem duplicate 1)
- her5 (hairy-related 5)
- her7 (hairy and enhancer of split related-7)
- her8
- her8a (hairy-related 8a)
- hes1 (hes family bHLH transcription factor 1)
- hes2
- hes3 (hes family bHLH transcription factor 3)
- hes4 (hes family bHLH transcription factor 4)
- hes6 (hes family bHLH transcription factor 6)
- hey1 (hes related family bHLH transcription factor with YRPW motif 1)
- hey2 (hes related family bHLH transcription factor with YRPW motif 2)
- heyl (hes related family bHLH transcription factor with YRPW motif like)
- mtor (mechanistic target of rapamycin kinase)
- pnx (posterior neuron-specific homeobox)
- tenm4 (teneurin transmembrane protein 4)
- zbtb16a (zinc finger and BTB domain containing 16a)
- zic5 (Zic family zinc finger 5)
